Organism: Rattus norvegicus
Source: Gene Ontology annotations
Aspect: molecular function
Evidence codes: IBA biological aspect of ancestor; IPI physical interaction; ISO sequence orthology

Genes annotated directly (4):
- Sema5a (semaphorin 5A): enables, IPI with Sdc3 (has input Sdc3) PMID:15603739
- Nf1 (neurofibromin 1): enables, IPI with Sdc2 PMID:11356864; IPI with Sdc3 PMID:11356864
- Sdcbp: enables, IPI with RGD:1343030 PMID:11152476; IBA; ISO
- Ptn (pleiotrophin): enables, IPI with Sdc3 PMID:9817766

Genes annotated directly: enables, ISO (4):
Chrd, Gpnmb, Hpse, Tnc

GO term: syndecan binding
Binding to syndecan, an integral membrane proteoglycan (250-300 kDa) associated largely with epithelial cells.
Identifier: GO:0045545
Parent terms: is a proteoglycan binding
